Gene set: INTERFERON BETA-1A
Species: Homo sapiens
Database: Harmonizome dataset DGIdb Drug Targets 2026
Link: https://dgidb.org/results?searchType=drug&searchTerms=INTERFERON BETA-1A
Set type: drug
Association: protein-drug associations by data aggregation and curation
Measurement: association by data aggregation

Genes (15):
- IRF6 (interferon regulatory factor 6)
- GAPVD1 (GTPase activating protein and VPS9 domains 1)
- ZNF697 (zinc finger protein 697)
- CD58 (CD58 molecule)
- FHIT (fragile histidine triad diadenosine triphosphatase)
- MBP (myelin basic protein)
- RORA (RAR related orphan receptor A)
- IFNB1 (interferon beta 1)
- HLA-DQA1 (major histocompatibility complex, class II, DQ alpha 1)
- IFNAR2 (interferon alpha and beta receptor subunit 2)
- IFNAR1 (interferon alpha and beta receptor subunit 1)
- ITGAL (integrin subunit alpha L)
- HLA-B (major histocompatibility complex, class I, B)
- BIRC5 (baculoviral IAP repeat containing 5)
- HLA-DRB1 (major histocompatibility complex, class II, DR beta 1)
